microRNA set: GO0046930 pore complex
Species: Rattus norvegicus
Database: miEAA, miRWalk GO mature

microRNAs (3):
rno-miR-1-3p rno-miR-16-5p rno-miR-15b-5p
